Gene list: Gnathomiasis
Species: Homo sapiens
Database: Harmonizome dataset DISEASES Text-mining Gene-Disease Association Evidence Scores 2025
Description: A parasitic helminthiasis infectious disease that involves parasitic infection due to migrating immature worms of Gnathostoma spinigerum or Gnathostoma hispidum, which occurs by eating undercooked fish or poultry containing third-stage larvae, or by drinking water containing infective second-stage larvae in Cyclops. Migration in the subcutaneous tissues causes intermittent, migratory, painful, pruritic swellings (cutaneous larva migrans). Migration to other tissues (visceral larva migrans), result in cough, hematuria, and ocular involvement, with the most serious manifestations eosinophilic meningitis with myeloencephalitis. (Human Disease Ontology, DOID_11379)
Set type: disease
Association: gene-disease associations from automated text-mining of biomedical literature
Measurement: association by text-mining

Genes (28):
PRDX6, SPTB, SERPINI2, ELOF1, ADCY7, CPA2, ADCY4, DDX23, HSBP1L1, HSBP1, TXNDC15, UBE2D4, SERPINB4, CTRB2, CTRB1, FCGR1A, ENPP4, C1QC, ADCY5, LILRA1, C1QB, LRG1, DES, ARMC9, NXNL2,
RNF103, DAPL1, KLRC2
